Organism: Homo sapiens
Source: Harmonizome dataset Sanger Dependency Map Cancer Cell Line Proteomics
Set type: cell line
Association: gene-cell line associations by differential expression of genes across cell lines
Measurement: protein expression by mass spectrometry

Higher abundance (99):
- AASDHPPT (aminoadipate-semialdehyde dehydrogenase-phosphopantetheinyl transferase)
- ANP32A (acidic nuclear phosphoprotein 32 family member A)
- ARCN1 (archain 1 coat protein complex I subunit delta)
- ARHGAP17 (Rho GTPase activating protein 17)
- ASNS (asparagine synthetase (glutamine-hydrolyzing))
- AVEN (apoptosis and caspase activation inhibitor)
- BET1 (Bet1 golgi vesicular membrane trafficking protein)
- BUD31 (BUD31 spliceosome associated protein)
- CDK6 (cyclin dependent kinase 6)
- CDKN2A (cyclin dependent kinase inhibitor 2A)
- CDKN2C (cyclin dependent kinase inhibitor 2C)
- CGGBP1 (CGG triplet repeat binding protein 1)
- COL3A1 (collagen type III alpha 1 chain)
- CREG1 (cellular repressor of E1A stimulated genes 1)
- CSK (C-terminal Src kinase)
- CTPS2 (CTP synthase 2)
- CUL3 (cullin 3)
- CUX1 (cut like homeobox 1)
- DCK (deoxycytidine kinase)
- DNAJC2 (DnaJ heat shock protein family (Hsp40) member C2)
- DNPH1 (2'-deoxynucleoside 5'-phosphate N-hydrolase 1)
- EHD1 (EH domain containing 1)
- EIF2AK4 (eukaryotic translation initiation factor 2 alpha kinase 4)
- EPS15 (epidermal growth factor receptor pathway substrate 15)
- EPS15L1 (epidermal growth factor receptor pathway substrate 15 like 1)
- EXOSC1 (exosome component 1)
- FIS1 (fission, mitochondrial 1)
- FKBP5 (FKBP prolyl isomerase 5)
- FNBP1 (formin binding protein 1)
- GCA (grancalcin)
- GEMIN8 (gem nuclear organelle associated protein 8)
- GRB2 (growth factor receptor bound protein 2)
- GRHPR (glyoxylate and hydroxypyruvate reductase)
- HDAC1 (histone deacetylase 1)
- HMBS (hydroxymethylbilane synthase)
- HPRT1 (hypoxanthine phosphoribosyltransferase 1)
- HRCT1 (histidine rich carboxyl terminus 1)
- HSPA14 (heat shock protein family A (Hsp70) member 14)
- HYOU1 (hypoxia up-regulated 1)
- IDH3A (isocitrate dehydrogenase (NAD(+)) 3 catalytic subunit alpha)
- IDH3G (isocitrate dehydrogenase (NAD(+)) 3 non-catalytic subunit gamma)
- IGHM (immunoglobulin heavy constant mu)
- ITSN2 (intersectin 2)
- JADE2 (jade family PHD finger 2)
- LARP7 (La ribonucleoprotein 7, transcriptional regulator)
- LRWD1 (leucine rich repeats and WD repeat domain containing 1)
- LSM4 (LSM4 homolog, U6 small nuclear RNA and mRNA degradation associated)
- LSM8 (LSM8 homolog, U6 small nuclear RNA associated)
- MEPCE (methylphosphate capping enzyme)
- MET (MET proto-oncogene, receptor tyrosine kinase)
- MTA3 (metastasis associated 1 family member 3)
- MTHFS (methenyltetrahydrofolate synthetase)
- MTND2P3 (MT-ND2 pseudogene 3)
- MVD (mevalonate diphosphate decarboxylase)
- NAA10 (N-alpha-acetyltransferase 10, NatA catalytic subunit)
- NFKB1 (nuclear factor kappa B subunit 1)
- NFKB2 (nuclear factor kappa B subunit 2)
- NFKBIE (NFKB inhibitor epsilon)
- NGLY1 (N-glycanase 1)
- OSBPL10 (oxysterol binding protein like 10)
- OSTF1 (osteoclast stimulating factor 1)
- PA2G4 (proliferation-associated 2G4)
- PDAP1 (PDGFA associated protein 1)
- PEF1 (penta-EF-hand domain containing 1)
- PEX1 (peroxisomal biogenesis factor 1)
- PHF6 (PHD finger protein 6)
- PNPLA4 (patatin like domain 4, phospholipase and triacylglycerol lipase)
- PPP2R1B (protein phosphatase 2 scaffold subunit Abeta)
- PSMB8 (proteasome 20S subunit beta 8)
- PSMB9 (proteasome 20S subunit beta 9)
- RAD50 (RAD50 double strand break repair protein)
- RANBP6 (RAN binding protein 6)
- RAP1A (RAP1A, member of RAS oncogene family)
- RBBP7 (RB binding protein 7, chromatin remodeling factor)
- REL (REL proto-oncogene, NF-kB subunit)
- RFTN1 (raftlin, lipid raft linker 1)
- RGS10 (regulator of G protein signaling 10)
- RWDD4 (RWD domain containing 4)
- SACK1H (scaffolding CK1 anchoring protein H)
- SH2B2 (SH2B adaptor protein 2)
- SNAP23 (synaptosome associated protein 23)
- SNX1 (sorting nexin 1)
- STAT3 (signal transducer and activator of transcription 3)
- STAT6 (signal transducer and activator of transcription 6)
- STK26 (serine/threonine kinase 26)
- STK4 (serine/threonine kinase 4)
- SUPT4H1 (SPT4 homolog, DSIF elongation factor subunit)
- SWAP70 (switching B cell complex subunit SWAP70)
- SYAP1 (synapse associated protein 1)
- SYK (spleen associated tyrosine kinase)
- TNIP1 (TNFAIP3 interacting protein 1)
- TXNDC15 (thioredoxin domain containing 15)
- TXNL1 (thioredoxin like 1)
- UBE4A (ubiquitination factor E4A)
- UFC1 (ubiquitin-fold modifier conjugating enzyme 1)
- USP15 (ubiquitin specific peptidase 15)
- VPS4B (vacuolar protein sorting 4 homolog B)
- WASF2 (WASP family member 2)
- ZFAND6 (zinc finger AN1-type containing 6)

Lower abundance (98):
- HOXB1 (homeobox B1)
- FLNB (filamin B)
- RBM15B (RNA binding motif protein 15B)
- TMEM9 (transmembrane protein 9)
- IRF2BPL (interferon regulatory factor 2 binding protein like)
- SCLY (selenocysteine lyase)
- ALDH1L2 (aldehyde dehydrogenase 1 family member L2)
- IGF1R (insulin like growth factor 1 receptor)
- FAHD1 (FAH domain containing oxaloacetate decarboxylase 1)
- S100A11 (S100 calcium binding protein A11)
- ACTN1 (actinin alpha 1)
- RAB2A (RAB2A, member RAS oncogene family)
- RPN2 (ribophorin II)
- PARVG (parvin gamma)
- ADAM17 (ADAM metallopeptidase domain 17)
- NRG1 (neuregulin 1)
- VDAC3 (voltage dependent anion channel 3)
- ATP6V1H (ATPase H+ transporting V1 subunit H)
- CIP2A (cellular inhibitor of PP2A)
- UGGT1 (UDP-glucose glycoprotein glucosyltransferase 1)
- MBTD1 (mbt domain containing 1)
- RAB11FIP5 (RAB11 family interacting protein 5)
- SIRT3 (sirtuin 3)
- ENGASE (endo-beta-N-acetylglucosaminidase)
- ZMYND11 (zinc finger MYND-type containing 11)
- GRPEL1 (GrpE like 1, mitochondrial)
- GSTZ1 (glutathione S-transferase zeta 1)
- POFUT1 (protein O-fucosyltransferase 1)
- ALDH7A1 (aldehyde dehydrogenase 7 family member A1)
- GPAA1 (glycosylphosphatidylinositol anchor attachment 1)
- HARS2 (histidyl-tRNA synthetase 2, mitochondrial)
- GUSB (glucuronidase beta)
- PIGT (phosphatidylinositol glycan anchor biosynthesis class T)
- NSUN4 (NOP2/Sun RNA methyltransferase 4)
- RCN1 (reticulocalbin 1)
- DIS3L2 (DIS3 like 3'-5' exoribonuclease 2)
- PLEKHA5 (pleckstrin homology domain containing A5)
- NAA20 (N-alpha-acetyltransferase 20, NatB catalytic subunit)
- MZT2A (mitotic spindle organizing protein 2A)
- MSL1 (MSL complex subunit 1)
- ATP2B4 (ATPase plasma membrane Ca2+ transporting 4)
- PRPF40A (pre-mRNA processing factor 40A)
- CSTB (cystatin B)
- OSTC (oligosaccharyltransferase complex non-catalytic subunit)
- RIPK1 (receptor interacting serine/threonine kinase 1)
- MED21 (mediator complex subunit 21)
- CHEK1 (checkpoint kinase 1)
- SGPL1 (sphingosine-1-phosphate lyase 1)
- HEXB (hexosaminidase subunit beta)
- MANBAL (mannosidase beta like)
- RANBP2 (RAN binding protein 2)
- MED17 (mediator complex subunit 17)
- SIPA1L3 (signal induced proliferation associated 1 like 3)
- ZNF768 (zinc finger protein 768)
- P4HTM (prolyl 4-hydroxylase, transmembrane)
- VKORC1 (vitamin K epoxide reductase complex subunit 1)
- LAMP1 (lysosome associated membrane protein 1)
- GPATCH8 (G-patch domain containing 8)
- CHP1 (calcineurin like EF-hand protein 1)
- RTN4 (reticulon 4)
- TYW1 (tRNA-yW synthesizing protein 1 homolog)
- GRB7 (growth factor receptor bound protein 7)
- CTNNBIP1 (catenin beta interacting protein 1)
- ABI2 (abl interactor 2)
- RBM12B (RNA binding motif protein 12B)
- CHTF8 (chromosome transmission fidelity factor 8)
- GTF2E2 (general transcription factor IIE subunit 2)
- TRIP10 (thyroid hormone receptor interactor 10)
- COL11A1 (collagen type XI alpha 1 chain)
- PLCB3 (phospholipase C beta 3)
- PPT1 (palmitoyl-protein thioesterase 1)
- PLP2 (proteolipid protein 2)
- PLBD2 (phospholipase B domain containing 2)
- DEDD2 (death effector domain containing 2)
- SNIP1 (Smad nuclear interacting protein 1)
- CDH3 (cadherin 3)
- POLR2D (RNA polymerase II subunit D)
- EMC7 (ER membrane protein complex subunit 7)
- DOCK6 (dedicator of cytokinesis 6)
- TRMT10C (tRNA methyltransferase 10C, mitochondrial RNase P subunit)
- STX8 (syntaxin 8)
- TIMM8A (translocase of inner mitochondrial membrane 8A)
- TMEM43 (transmembrane protein 43)
- NKAP (NFKB activating protein)
- ADGB (androglobin)
- TMED4 (transmembrane p24 trafficking protein 4)
- COLGALT1 (collagen beta(1-O)galactosyltransferase 1)
- CSRP2 (cysteine and glycine rich protein 2)
- GPX8 (glutathione peroxidase 8 (putative))
- TGOLN2 (trans-golgi network protein 2)
- FADS2 (fatty acid desaturase 2)
- RTN3 (reticulon 3)
- GAN (gigaxonin)
- LOC105369971
- ATL2 (atlastin GTPase 2)
- S100A6 (S100 calcium binding protein A6)
- TM9SF4 (transmembrane 9 superfamily member 4)
- ACADVL (acyl-CoA dehydrogenase very long chain)

Set: MLMA
cell line derived from haematopoietic_and_lymphoid_tissue (Catalogue of Somatic Mutations In Cancer)
Link: https://cellmodelpassports.sanger.ac.uk/passports/SIDM00561
